# mmu-miR-669e-5p

Organism: Mus musculus
Source: Enrichr library miRTarBase 2017
Set type: experimentally supported targets of a microRNA
Resource: http://mirtarbase.mbc.nctu.edu.tw/

Genes (50):
Aqp7 Bpnt1 C3ar1 Ccdc127 Cst6 Dhrs7b Ednra Elfn1 Eno2 Fzd2 Gfpt1 Gng2 Kcnk6 Lifr Lrrn4cl Med18 Mllt1 Mmachc Mmp25 Mrtfb Mzt1 Oscp1 Pafah1b2 Pdxk Pex13
Poglut3 Polr1b Ppm1k Rbm11 Rfxank Rinl Sc5d Senp5 Sgms2 Siglece SLC35E2B Smad9 Smco1 Ston2 Tbc1d24 Timmdc1 Tnfsf15 Ttyh1 Ubac1 Ube2j2 Utp15 Wdr59 Wipf2 Zbtb44 Zbtb8a
